microRNA set: NONMMUG025610
Species: Mus musculus
Database: miEAA, NPInter mature

microRNAs (5):
- mmu-miR-103-3p
- mmu-miR-107-3p
- mmu-miR-185-5p
- mmu-miR-3473a
- mmu-miR-882
